Organism: Homo sapiens
Source: MSigDB 2026.2.Hs, Human Phenotype Ontology

Members (996):
AAAS, AARS1, AASS, ABCA3, ABCD1, ABCD3, ABCD4, ACADVL, ACOX1, ACTA1, ACTB, ACTG2, ACTL6B, ADAMTS2, ADAMTSL2, ADAR, ADAT3, ADCY6, ADD3, ADGRG1, ADH1C, ADNP, AFF3, AFF4, AFG2A,
AFG3L2, AGO1, AGO2, AGR2, AHDC1, ALDH18A1, ALDH3A2, ALDH4A1, ALG12, ALG2, ALG8, ALG9, ALMS1, ALPK3, ALS2, AMER1, AMOTL1, AMPD2, ANG, ANKRD11, ANXA11, AOPEP, AP3B1, AP3B2, APC2,
APOE, APP, APTX, AQP4, AR, ARCN1, ARF1, ARFGEF2, ARHGAP29, ARHGEF38, ARID2, ARNT2, ARSL, ARV1, ARVCF, ARX, ASAH1, ASCC1, ASCC3, ASCL1, ASNS, ASPA, ASXL1, ASXL3, ATAD1,
ATG7, ATL1, ATL3, ATN1, ATP11A, ATP13A2, ATP1A2, ATP1A3, ATP2B3, ATP5F1A, ATP6V0A1, ATP6V1A, ATP6V1B2, ATP7A, ATP7B, ATP9A, ATRX, ATXN1, ATXN10, ATXN2, ATXN3, ATXN7, ATXN7L3, ATXN8, ATXN8OS,
B4GALNT1, BAP1, BAZ1B, BCL11A, BICRA, BLM, BMP4, BORCS8, BRAF, BRD4, BUD13, BUD23, CACNA1A, CACNA1B, CACNA1C, CACNA1E, CACNA1G, CACNA1I, CACNA2D1, CAD, CAMK2B, CAMTA1, CAPRIN1, CARMIL2, CARS2,
CASK, CASZ1, CAV1, CAVIN1, CCDC22, CCDC47, CCN2, CCNF, CCR6, CCT3, CDC6, CDC73, CDH1, CDK13, CDK19, CDKL5, CDKN1B, CDKN2B, CDON, CEACAM3, CEACAM6, CELF2, CENPT, CEP85L, CFAP410,
CFTR, CHAMP1, CHAT, CHCHD10, CHD7, CHMP1A, CHMP2B, CHRNA1, CHRNA3, CHRND, CHRNE, CILK1, CLCA4, CLCN1, CLCN4, CLIP2, CLN8, CLP1, CLTC, CMPK2, CNBP, CNKSR2, CNTNAP1, COBLL1, COG7,
COL13A1, COL1A1, COL2A1, COL4A5, COL4A6, COL5A1, COL5A2, COL7A1, COLQ, COMT, COQ2, COQ4, CORO1A, COX11, COX18, CPLX1, CPSF3, CREBBP, CRIPTO, CRLF1, CRNKL1, CRYAB, CSF1R, CSPP1, CTBP1,
CTCF, CTHRC1, CTNNB1, CTNS, CTSA, CYFIP2, CYP27A1, CYP7B1, DAB1, DALRD3, DAO, DCTN1, DCTN4, DCX, DDB1, DDC, DDHD2, DDOST, DEPDC5, DES, DGUOK, DHCR7, DHDDS, DHRSX, DHX9,
DISP1, DKK1, DLG1, DLL1, DLX4, DMPK, DMXL2, DNAAF4, DNAJB6, DNAJC13, DNAJC30, DNM1, DNM1L, DONSON, DOT1L, DPH5, DPP9, DPYS, DPYSL5, DSP, DST, DTYMK, DYRK1A, DYSF, EBF3,
ECM1, EDEM3, EDNRA, EEF1A2, EEFSEC, EHMT1, EIF4A2, EIF4G1, EIF4H, EIF5A, ELFN1, ELN, ELP1, EP300, EPG5, EPRS1, ERBB2, ERBB4, ERCC6, ERCC8, ERF, ERLIN1, ERLIN2, ERMARD, EXOSC5,
EXOSC9, EXT1, EXT2, FA2H, FAM13A, FARS2, FARSB, FASTKD5, FBN1, FBXL4, FBXO11, FBXO22, FBXO28, FBXO7, FBXW7, FCSK, FDXR, FEM1B, FERMT1, FGF10, FGF12, FGF8, FGFR1, FGFR2, FGFR3,
FGFRL1, FIG4, FKBP6, FKRP, FLAD1, FLCN, FLNA, FLNC, FLVCR1, FMR1, FOXG1, FOXH1, FOXP2, FRG1, FTH1, FTL, FUS, FXN, FZD2, FZR1, GABBR2, GABRA2, GABRA5, GABRB2, GABRD,
GABRG2, GALC, GAS1, GBA1, GBA2, GCDH, GCH1, GCLC, GDAP2, GEMIN4, GFAP, GFPT1, GIGYF2, GIPC1, GJB1, GLA, GLB1, GLE1, GLI2, GLRA1, GLRB, GLT8D1, GLYCTK, GMNN, GMPPA,
GNAO1, GNAQ, GNAS, GNB1, GNB2, GNB5, GNE, GNS, GOSR2, GP1BB, GPHN, GPRC5B, GRB10, GRHL2, GRHL3, GRIA1, GRIN1, GRIN2D, GRM1, GRM7, GSN, GSTM3, GTF2I, GTF2IRD1, GTF2IRD2,
GTPBP1, GTPBP2, GUCY1A1, GUK1, H3-3A, H3-3B, H4C5, HACD1, HCN1, HDAC8, HECTD4, HEPACAM, HEXB, HFE, HGSNAT, HIRA, HIVEP2, HLA-B, HLA-DQA1, HLA-DQB1, HLA-DRB1, HMBS, HMGCR, HMOX1, HNRNPA1,
HNRNPA2B1, HNRNPH1, HNRNPH2, HNRNPK, HOXB1, HPCA, HPDL, HPRT1, HRAS, HSD17B10, HSPG2, HTRA1, HTRA2, HTT, IARS2, IDH1, IDH2, IFT56, IKZF1, IL6ST, IL7R, INPP4A, IPO8, IRF2BPL, IRF5,
IRF6, ITCH, ITGA7, ITPR1, IVNS1ABP, JAG1, JAM2, JMJD1C, JPH1, KAT6A, KAT6B, KATNB1, KBTBD13, KCNA1, KCNA2, KCNAB2, KCNB1, KCNC2, KCNC3, KCND3, KCNH1, KCNH5, KCNK3, KCNK9, KCNN4,
KCNQ2, KCNQ3, KDM6A, KDM6B, KIAA0319L, KIAA0586, KIF1A, KIF5A, KIT, KLHL20, KLHL40, KLHL41, KLHL7, KMT2A, KMT2B, KMT2C, KMT2D, KNSTRN, KRAS, KY, LAMA2, LAMB2, LBR, LETM1, LGI1,
LIFR, LIG3, LIMK1, LMNA, LMNB1, LMOD3, LMX1B, LONP1, LRP12, LRP5, LRPPRC, LRRC7, LRRK2, LTBP4, LUZP1, LYRM4, MAB21L1, MACF1, MADD, MAGEL2, MAN2C1, MAP1B, MAP2K1, MAP2K2, MAP3K20,
MAP3K7, MAPK1, MAPT, MARK2, MATR3, MAU2, MB, MBD5, MCCC1, MCEE, MDGA2, MECP2, MECR, MED12, MED12L, MED16, MED17, MED25, MEGF10, MEIS2, MEN1, METTL27, MFF, MGAT2, MGME1,
MID1, MIF, MINPP1, MLXIPL, MMP1, MMP23B, MPV17, MPZ, MRAP, MRPS25, MRPS28, MRPS34, MSL2, MSL3, MSR1, MSX1, MT-ATP6, MT-ATP8, MT-ND1, MT-ND2, MT-ND3, MT-ND4, MT-ND5, MT-ND6, MT-TK,
MT-TL1, MT-TL2, MT-TT, MT-TV, MT-TW, MTHFS, MTRFR, MUC5B, MUSK, MYH11, MYH14, MYH2, MYH8, MYL2, MYMK, MYO1H, MYO9A, MYORG, MYOT, MYPN, MYT1L, NAA10, NAA60, NACC1, NALCN,
NAXE, NCAPG2, NCF1, NDC1, NDE1, NDUFA13, NDUFA6, NDUFA9, NDUFAF2, NDUFS1, NDUFS3, NEB, NECAP1, NECTIN1, NEDD4L, NEFH, NEFL, NEK1, NEU1, NEUROD2, NEXMIF, NF1, NF2, NFIX, NGLY1,
NIPBL, NKX2-5, NODAL, NONO, NOP56, NOS1, NOTCH2NLC, NOTCH3, NPC1, NPC2, NPHS1, NR4A2, NRCAM, NRXN1, NSD1, NSD2, NSRP1, NTRK1, NTRK2, NUP214, NUP54, NUP62, NUS1, NUTM2B-AS1, OCA2,
OCRL, OPA1, OPTN, ORC1, ORC4, ORC6, PABPN1, PACS1, PACS2, PAK1, PAN2, PANK2, PARN, PARS2, PAX7, PAX8, PCGF2, PCNA, PDE8B, PDGFB, PDGFRA, PDGFRB, PDHA1, PDP1, PDPN,
PEX1, PEX16, PFN1, PGM3, PHEX, PHGDH, PHIP, PHOX2B, PI4KA, PIEZO1, PIEZO2, PIGA, PIGN, PIGP, PIGQ, PIGT, PIK3CD, PIK3R5, PLA2G6, PLAA, PLCH1, PLEC, PLIN4, PLP1, PLXND1,
PMP22, PNKD, PNKP, POGZ, POLG, POLG2, POLR1A, POLR2A, POLR3A, POLR3B, POR, PORCN, PPFIA3, PPIB, PPM1D, PPP2R5C, PPP3CA, PRDM13, PRDM16, PRDX3, PRKCG, PRKCSH, PRKCZ, PRKRA, PRMT7,
PRNP, PRPH, PRPS1, PRUNE1, PSAP, PSEN1, PSPH, PTCH1, PTRHD1, PTS, PUF60, PUS3, PYCR1, PYGM, PYROXD1, QDPR, RAB32, RAB3A, RAD21, RAI1, RARS1, RARS2, RBSN, REEP1, REL,
RELN, REPS1, RERE, RET, RETREG1, REV3L, RFC2, RFC4, RHBDF2, RHOBTB2, RIC1, RILPL1, RLIM, RMP64, RNASEH1, RNF125, RNF170, RNU2-2, RNU4-2, RNU4ATAC, RNU5B-1, RPL10, RREB1, RRM1, RRM2B,
RRP12, RTEL1, RTN2, SACS, SALL1, SAMD9, SATB1, SATB2, SCARB2, SCN1A, SCN1B, SCN2A, SCN3A, SCN4A, SCN8A, SCN9A, SCUBE3, SDHA, SDHB, SDHC, SDHD, SEC23A, SEC24C, SEC31A, SEC63,
SELENON, SEMA3E, SEPSECS, SERPINA1, SERPING1, SETBP1, SETX, SFTPA1, SFTPA2, SFTPC, SGSM3, SH2B1, SHANK3, SHH, SI, SIAH1, SIGMAR1, SIK1, SIN3A, SIX3, SKI, SLC11A1, SLC12A2, SLC13A5, SLC19A2,
SLC19A3, SLC1A2, SLC1A3, SLC1A4, SLC20A2, SLC25A22, SLC25A24, SLC25A4, SLC26A9, SLC2A1, SLC2A10, SLC2A3, SLC32A1, SLC35A2, SLC37A4, SLC38A3, SLC44A1, SLC46A1, SLC52A2, SLC52A3, SLC5A7, SLC6A14, SLC6A3, SLC6A5, SLC6A9,
SLC9A3, SLC9A6, SMARCA2, SMC1A, SMC3, SMC5, SMG9, SNCA, SNCAIP, SNF8, SNRPB, SOD1, SON, SORD, SOX5, SOX9, SPART, SPEN, SPG11, SPG21, SPG7, SPOP, SPOUT1, SPTAN1, SPTBN4,
SPTLC1, SPTLC2, SPTSSA, SQSTM1, SRCAP, SRD5A3, SRPX2, SSR4, STAC3, STAG1, STAG2, STAT3, STAT6, STIL, STN1, STUB1, STX1A, STXBP1, SUCLA2, SUCLG1, SUPT16H, SV2A, SYNE1, SYNGAP1, SYNJ1,
SYT1, SYT14, SYT2, SZT2, TAF1, TAF15, TAMM41, TANGO2, TARDBP, TBC1D23, TBC1D24, TBCD, TBK1, TBL2, TBP, TBX1, TBX4, TCEAL1, TCF4, TECPR2, TERC, TERT, TFAP2A, TFG, TGFB1,
TGIF1, TGM6, THAP11, TIMM22, TIMM8A, TK2, TMEM270, TMEM63B, TMEM94, TMTC3, TNNT1, TNPO3, TOP3A, TOR1A, TP63, TPM2, TPM3, TPP1, TRA2B, TRAK1, TRAPPC11, TRAPPC12, TRAPPC6B, TREM2, TRIM8,
TRIO, TRIP4, TRMT10C, TRMT2B, TRPV6, TSEN15, TSEN2, TSEN34, TSEN54, TSPYL1, TTBK2, TTC19, TUBA4A, TUBB4A, TUBB6, TWIST1, TWNK, TYMP, TYMS, UBA5, UBB, UBE3A, UBE4B, UBQLN2, UBTF,
UCHL1, UFC1, UFD1, UFSP2, UNC13A, UNC45B, USP7, USP9X, VAC14, VAMP1, VAPB, VARS1, VCP, VPS11, VPS13A, VPS13C, VPS35, VPS35L, VPS37D, VRK1, WAC, WARS2, WASHC5, WDR26, WDR83OS,
WFS1, WNK1, WSB2, XPO1, XPR1, XRCC1, YARS2, YWHAG, YWHAZ, YY1, ZBTB18, ZBTB7A, ZC4H2, ZEB2, ZFX, ZFYVE26, ZIC2, ZMYM2, ZMYM3, ZNF699, ZSWIM6

Gene list: HP_ABNORMAL_ESOPHAGUS_PHYSIOLOGY
Abnormal esophagus physiology. Any physiological abnormality of the esophagus. []
Exact source: HP:0025270
